Self-mutilation of tongue and lips due to involuntary movements
Homo sapiens, Human Phenotype Ontology gene annotations

Uncontrolled movements result in tissue damage to the tongue and lips.

Identifier: HP:0008767
Parent terms: is a Involuntary movements; is a Self-injurious behavior

Genes with this phenotype in their diseases (1):
- VPS13A (vacuolar protein sorting 13 homolog A): Choreoacanthocytosis (ORPHA:2388, occasional); VPS13A-related neurodegenerative disease (OMIM:200150, 2/2)
